# RP3-416H24.1

Organism: Homo sapiens
Source: miEAA, NPInter mature

microRNAs (6):
- hsa-miR-543
- hsa-miR-376a-3p
- hsa-miR-125b-5p
- hsa-miR-376c-3p
- hsa-miR-376b-3p
- hsa-miR-494-3p
